Gene list: PI Metabolism
Species: Homo sapiens
Database: Harmonizome dataset Reactome Pathways 2014
Link: http://www.reactome.org/PathwayBrowser/#/R-HSA-1483255
Set type: pathway

Genes (51):
- PIK3CD (phosphatidylinositol-4,5-bisphosphate 3-kinase catalytic subunit delta)
- PIK3C2G (phosphatidylinositol-4-phosphate 3-kinase catalytic subunit type 2 gamma)
- INPP4B (inositol polyphosphate-4-phosphatase type II B)
- PI4KB (phosphatidylinositol 4-kinase beta)
- PIK3R6 (phosphoinositide-3-kinase regulatory subunit 6)
- PIP5K1A (phosphatidylinositol-4-phosphate 5-kinase type 1 alpha)
- PIK3R3 (phosphoinositide-3-kinase regulatory subunit 3)
- MTMR1 (myotubularin related protein 1)
- FIG4 (FIG4 phosphoinositide 5-phosphatase)
- PIK3R2 (phosphoinositide-3-kinase regulatory subunit 2)
- PIK3R1 (phosphoinositide-3-kinase regulatory subunit 1)
- INPP4A (inositol polyphosphate-4-phosphatase type I A)
- PIK3CA (phosphatidylinositol-4,5-bisphosphate 3-kinase catalytic subunit alpha)
- PI4K2A (phosphatidylinositol 4-kinase type 2 alpha)
- PIK3C2B (phosphatidylinositol-4-phosphate 3-kinase catalytic subunit type 2 beta)
- OCRL (OCRL inositol polyphosphate-5-phosphatase)
- PI4K2B (phosphatidylinositol 4-kinase type 2 beta)
- PIP4K2A (phosphatidylinositol-5-phosphate 4-kinase type 2 alpha)
- SYNJ1 (synaptojanin 1)
- MTM1 (myotubularin 1)
- PIK3R4 (phosphoinositide-3-kinase regulatory subunit 4)
- INPP5D (inositol polyphosphate-5-phosphatase D)
- MTMR7 (myotubularin related protein 7)
- SACM1L (SAC1 like phosphatidylinositide phosphatase)
- PIP5K1B (phosphatidylinositol-4-phosphate 5-kinase type 1 beta)
- PIK3C3 (phosphatidylinositol 3-kinase catalytic subunit type 3)
- PTEN (phosphatase and tensin homolog)
- PIP5K1C (phosphatidylinositol-4-phosphate 5-kinase type 1 gamma)
- VAC14 (VAC14 component of PIKFYVE complex)
- PIP4K2B (phosphatidylinositol-5-phosphate 4-kinase type 2 beta)
- INPPL1 (inositol polyphosphate phosphatase like 1)
- TPTE (transmembrane phosphatase with tensin homology)
- PITPNB (phosphatidylinositol transfer protein beta)
- TPTE2 (transmembrane phosphoinositide 3-phosphatase and tensin homolog 2)
- MTMR2 (myotubularin related protein 2)
- MTMR14 (myotubularin related protein 14)
- ARF3 (ARF GTPase 3)
- PIK3C2A (phosphatidylinositol-4-phosphate 3-kinase catalytic subunit type 2 alpha)
- INPP5E (inositol polyphosphate-5-phosphatase E)
- INPP5J (inositol polyphosphate-5-phosphatase J)
- PIK3CG (phosphatidylinositol-4,5-bisphosphate 3-kinase catalytic subunit gamma)
- PI4KA (phosphatidylinositol 4-kinase alpha)
- SYNJ2 (synaptojanin 2)
- PIK3CB (phosphatidylinositol-4,5-bisphosphate 3-kinase catalytic subunit beta)
- PIKFYVE (phosphoinositide kinase, FYVE-type zinc finger containing)
- MTMR6 (myotubularin related protein 6)
- PIK3R5 (phosphoinositide-3-kinase regulatory subunit 5)
- ARF1 (ARF GTPase 1)
- INPP5K (inositol polyphosphate-5-phosphatase K)
- MTMR4 (myotubularin related protein 4)
- MTMR3 (myotubularin related protein 3)
